SRPK2 (SRSF protein kinase 2)
Homo sapiens, KEA3, Cheng.KSIN library

Content: kinase-substrate interactions compiled by Cheng and colleagues

Substrates (26):
- SMAD4 (SMAD family member 4)
- ZRANB2 (zinc finger RANBP2-type containing 2)
- ASAP2 (ArfGAP with SH3 domain, ankyrin repeat and PH domain 2)
- ASAP3 (ArfGAP with SH3 domain, ankyrin repeat and PH domain 3)
- MTA1 (metastasis associated 1)
- COPS6 (COP9 signalosome subunit 6)
- MDM2 (MDM2 proto-oncogene)
- MAPK1 (mitogen-activated protein kinase 1)
- SRSF2 (serine and arginine rich splicing factor 2)
- NFATC4 (nuclear factor of activated T cells 4)
- UHMK1 (U2AF homology motif kinase 1)
- ZCCHC8 (zinc finger CCHC-type containing 8)
- ACIN1 (apoptotic chromatin condensation inducer 1)
- HIF1A (hypoxia inducible factor 1 subunit alpha)
- MBNL3 (muscleblind like splicing regulator 3)
- RPS6KA2 (ribosomal protein S6 kinase A2)
- EIF4B (eukaryotic translation initiation factor 4B)
- BCL3 (BCL3 transcription coactivator)
- CAMKK1 (calcium/calmodulin dependent protein kinase kinase 1)
- PRKCD (protein kinase C delta)
- SRSF1 (serine and arginine rich splicing factor 1)
- MDFI (MyoD family inhibitor)
- DDX25 (DEAD-box helicase 25)
- SOX10 (SRY-box transcription factor 10)
- RBM42 (RNA binding motif protein 42)
- PRKACA (protein kinase cAMP-activated catalytic subunit alpha)
